Organism: Rattus norvegicus
Source: Gene Ontology annotations
Aspect: cellular component
Further genes annotated only to more specific terms: 1588
Evidence codes: IBA biological aspect of ancestor; IDA direct assay; IEA electronic annotation; ISO sequence orthology; ISS sequence or structural similarity; TAS traceable author statement

Genes annotated directly (26):
- Actb (actin, beta): located in, IDA (part of brain) PMID:10683146; ISS; IEA; ISO
- Actg1 (actin, gamma 1): located in, ISS; IEA
- Actg1l1 (actin, gamma 1 like 1): located in, ISS; IEA
- Actn1 (actinin, alpha 1): located in, IDA PMID:21210813; IEA
- Add1 (adducin 1): is active in, IBA | located in, IEA; ISO
- Add3 (adducin 3): is active in, IBA | located in, IDA PMID:7592723; IEA; ISO
- Ambra1 (autophagy and beclin 1 regulator 1): is active in, IEA; ISO | located in, IEA
- Arhgef2 (Rho/Rac guanine nucleotide exchange factor 2): is active in, IBA | located in, ISS; IEA; ISO
- Bin1 (bridging integrator 1): colocalizes with, IEA | located in, ISO
- Capn10 (calpain 10): located in, IDA PMID:17150188
- Gys2 (glycogen synthase 2): located in, IDA PMID:11415431
- Klhl41 (kelch-like family member 41): is active in, IBA | located in, ISS; IEA; ISO
- Krt14 (keratin 14): is active in, IBA | located in, ISO
- Lrpprc (leucine-rich pentatricopeptide repeat containing): located in, ISS; ISO
- Lrrc10 (leucine-rich repeat-containing 10): is active in, IBA | located in, ISO
- Mapk1 (mitogen activated protein kinase 1): located in, TAS PMID:19565474
- Mapk3 (mitogen activated protein kinase 3): located in, TAS PMID:19565474; IEA
- Mark1 (microtubule affinity regulating kinase 1): located in, IDA PMID:9108484; IEA
- Myzap (myocardial zonula adherens protein): colocalizes with, IDA PMID:20093627 | located in, IEA
- Nefm (neurofilament medium chain): located in, IDA PMID:1321159; IEA
- Notch1 (notch receptor 1): located in, ISS
- Palld (palladin, cytoskeletal associated protein): located in, IDA PMID:16125169; IDA PMID:16868024; IEA; ISO
- Ppp1r9a (protein phosphatase 1, regulatory subunit 9A): located in, IDA PMID:16525025; IEA
- Prepl (prolyl endopeptidase-like): is active in, IBA | located in, IEA; ISO
- Rock1 (Rho-associated coiled-coil containing protein kinase 1): is active in, IBA | located in, ISS; IEA; ISO
- Trim9 (tripartite motif-containing 9): located in, IDA PMID:11524423; IEA

Genes annotated directly: located in, IEA (577):
Sntb2, Ctnna1, Pdxp, Arap3, Vil1, Fgd4, Spag4, Katnbl1, Kif22, Tubb1, AABR07028748.1, Sgce, Fmnl1, Tmsb4xl2, Dnal4, Aif1l, Grin2b, Disc1, Map1a, Inppl1, Wasf2, Eml1, Tpgs2, LOC134483113, Ajuba,
Nphp4, Avil, Peak1, Stmn1, Actc1, LOC102551813, AABR07029741.3, Arhgap21, Nek8, Acta1, Tbce, Kif21a, Septin7, Kif5c, Mapre3, Mvb12a, Mark2, Ermn, Myh9, Dctn4, Mid1ip1, Gsn, Pick1, Tln1, Clasp2,
Map7d1, Ptpn21, Tppp3, Pdlim2, Lca5, Kalrn, Camsap2, Nexn, Coro1b, Pard3, Ckap2l, Hck, Micall2, Frmd4a, Dnm3, Arhgap26, Tbc1d21, Tuba1c, Taok2, Myo3a, Apc, Atat1, Sgcz, Filip1, Kif19,
Jakmip1, Adcy10, Ssh3, Gapdh, Kazn, Sympk, Klc2, Kif12, Sptbn1, Cfap251, Gas2l2, Dync1i2, Bin3, Capza3, Sirt2, Capzb, Jup, Gas2l3, Fgd1, Spast, Calcoco2, Eml6, Fmn2, Bsn, Apbb1ip,
Sntb1, Arpc1b, Etl4, Cabyr, Matcap1, Fnbp1, Kif16b, Sh3kbp1, Appbp2, Gabarap, Pxn, Synpo, Camsap1, Spire2, Wipf1, Lrrk2, Shroom4, Epb41, Tmco5a, Mk1, Katnal1, Septin11, Mapt, S100a8, Ppp2r2b,
Twf2, Dctn1, Uaca, Nsmf, Arhgap24, Epb42, Klc3, Sgcd, Plekhh2, Tln2, Dync1li2, LOC120101714, Abra, Septin1, Lima1, Wasl, Wdr1, Actrt2, Tubb5, Dnajc7, Grid2ip, Arc, Kifbp, Rhoa, Dctn2,
Nudc, Sgca, Actl11, Fkbp4, Tradd, Tuba3b, Fmnl2, Gapdhl3, Arl6ip5, Macf1, Drc9, Sipa1l1, Gapdhl10, Tube1, Stoml2, Tek, Gabarapl1, Tacc3, Actr3b, LOC102550225, Dst, Spire1, Cenpe, Myh11, Wasf3,
Dnmbp, Synpo2, Dynlrb1, LOC120094392, Ssh1, Map7d2, Mprip, Nav1, Amph, Marcksl1, Eml2, Tubb4b, Elmod3, Ckap2, Pde4dip, Apc2, Myl9, Arpc5l, Krit1, Dmtn, Epb41l3, Cttn, Srcin1, Gtse1, Abi2,
Trim46, Osbpl10, Kif1a, Klhl1, Mycbp2, Ppp1r9b, Rin1, Limk1, Trim36, Pafah1b1, Gphn, Mast1, Abi1, Kif1b, Vasp, Ift54, Tgfb1i1, Tubal3, Tubb6, Parva, Tubb3, Sptbn4, Synpo2l, Myo19, Myot,
Inf2, Gas2l1, Kif21b, Map1b, Fgd2, Rdx, Kif2c, Ptpn7, Catip, Dync2h1, Cdk5rap3, Prph, Arpc1a, LOC108352348, Septin2, Dmd, Trim67, Fam110c, Ubr4, Pkn2, Lrrc26, Rflnb, Brk1, Dpysl2, Ppl,
S100a9, Ush1c, Mid2, Ptpn3, Hook1, Kif5a, Actbl2, Espn, Pstpip1, Septin6, Kcnc3, Nos3, Chp1, Fscn3, Lasp1, Utrn, Cfap144, Cfl1, Pfn3, Actrt1, Kifc2, Pfn2, Actl7a, Cotl1, Aif1,
Septin3, Svbp, Arpc2, Myo15a, Kif1c, Dynlt3, Svil, LOC102546674, Map6, Kif13b, Fhdc1, AABR07031491.2, Evpl, Pgm5, Kcnab2, Tacc1, Daam1, Odf1, Cstpp1, LOC120096209, Syne2, Raph1, Dclk2, Actrt3, Togaram1,
Flnc, Stim1, Kitlg, Katnal2, Lzts3, Ptpn13, Ttll1, Arpc4, Rab29, Nefl, Coro1a, Actl7b, Actr2, Tuba8, Tuba3a, Ubxn11, Ttll4, Camsap3, Ctnna3, Dcdc2a, Pbxip1, Cyld, Actn2, Parvg, Mapre2,
Arpc5, Septin7-ps5, Kif26b, Kif5b, LOC134481589, Gapdhl2, AABR07071101.1, Cd2ap, AABR07028615.1, Ttll5, Parvb, Msn, Ptk2, Kif27, Sptb, Plekhh1, Tenm1, Cib1, Mta1, Ank2, Ttll6, Tubb4a, Fmn1, Clip2, Septin9,
Klhl2, Map1lc3a, Clns1a, Tbcb, Gan, Enah, Gas2, Arfgef2, Cobl, Tuba1b, Diaph2, Crmp1, Fgd5, Capza1, Drc4, Rab3ip, Dbnl, Tpm4, Ivns1abp, Nr1i3, Rig1, Synj2, Rai14, Mical3, Spef1,
Epb41l4a, Myo9b, Klc4, Pfn1, Gper1, Baiap2, Zyx, LOC134480898, Map7, Katnb1, LOC102552318, AC110981.1, Trim54, Dnajc24, LOC102551431, Tbca, Mapre1, Map10, Map4, Kif19b, Marcks, Triobp, Klhl3, Dag1, Kif3b,
Ptpn14, Dync1h1, Fgd6, Was, Rflna, Clic5, Epb41l2, Clip1, Grip2, Tuba1a, Map7d3, Cdc42se1, Hook2, Ssh2, Klhl4, Kif3a, Kif26a, Scin, Spta1, Nostrin, LOC134483923, Tpm3, Dctn6, Tacc2, Map1lc3b,
Ctnnal1, Tmsb15a, Ccsap, Epb41l1, Fam161b, Msrb1, Sptbn2, Rapsn, Ptpn4, Snta1, Pacsin2, Eml5, Actr10, Flna, Tbcel, Nav3, Fmnl3, LOC134480667, Spata7, Krt8, Septin10, Actr3, Invs, Sdcbp, Ctnna2,
LOC120095326, Tmsb15b2, Plek2, Hook3, Tmsb4x, Actg2, Dgkg, Fscn2, Myo7b, Kif4a, Sgcg, Mid1, Trib2, Sgcb, Kif6, Myo10, Spef2, Dsp, Dapk3, Ttll7, Dnah14, Fam161a, Erc2, AABR07026291.1, Klhl5,
Bcas3, Tns4, Arpc3, Fes, Plekhh3, Septin12, Rassf5, Hap1, Pde4d, Plec, Kif18a, Baiap2l1, Dnah5, Syne1, Cald1, Wipi1, Pdlim7, Frmd4b, Actn3, Rassf3, Tubb2b, Tpm2, Ttll9, Inpp5d, ENSRNOG00000068258,
Tmsb10l2, Septin5, Tuba1a-ps1, Tmsb10, Prkce, Kif3c, Trip10, Sntg2, Cabp1, Hdac6, Ank1, Ttc17, Camk2b, Tpm1, Akap12, Nde1, Septin8, Map2, Myo7a, Map1s, Kif17, Dnai1, Actr6, Bfsp1, Tmod3,
Actr1a, Sptan1, Myo3b, Abl2, Nav2, Ctnnb1, Flnb, Mefv, Klc1, Rimbp3, Myo15b, Specc1l, Ttll10, Fgd3, Dnm2, Kif13a, Dstl1, ENSRNOG00000066746, Wasf1, Cass4, Tsga10ip, Kif7, Map6d1, Shroom1, Twf1,
Tubb2a, Gapdhl6, Shtn1, Cdc42se2, Csrp3, Diaph1, Tppp, Dctn5, Mical1, Ccdc181, Daam2, Tns1, Ipp, Fuz, Mir100hgl, Traf4, Dynlrb2, Ezr, Fnbp1l, Evl, Kif18b, Fer, Abl1, Rtn2, LOC134483166,
Tcp11l2, Ndel1

Genes annotated directly: is active in, IBA (43):
- Krt40 (keratin 40)
- Saxol1 (stabilizer of axonemal microtubules like 1)
- Cfap58 (cilia and flagella associated protein 58)
- Stpg3 (sperm-tail PG-rich repeat containing 3)
- Krt33a (keratin 33A)
- Saxo2 (stabilizer of axonemal microtubules 2)
- Krt25 (keratin 25)
- Cimap1d (CIMAP1 family member D)
- Rock2 (Rho-associated coiled-coil containing protein kinase 2)
- Krt17 (keratin 17)
- Krt20 (keratin 20)
- Rhog (ras homolog family member G)
- Krt27 (keratin 27)
- Krt10 (keratin 10)
- Krt31 (keratin 31)
- Kank1 (KN motif and ankyrin repeat domains 1)
- Ccdc110 (coiled-coil domain containing 110)
- Cdc42bpg (CDC42 binding protein kinase gamma)
- Krt35 (keratin 35)
- Krt28 (keratin 28)
- Rhobtb1 (Rho-related BTB domain containing 1)
- Dyrk3 (dual specificity tyrosine phosphorylation regulated kinase 3)
- Cdc42bpa (CDC42 binding protein kinase alpha)
- Ccdc146 (coiled-coil domain containing 146)
- Krt12 (keratin 12)
- Krt18 (keratin 18)
- Rac3 (Rac family small GTPase 3)
- Rac1 (Rac family small GTPase 1)
- Cimap1b (ciliary microtubule associated protein 1B)
- Krt26 (keratin 26)
- Krt9 (keratin 9)
- Krt15 (keratin 15)
- Krt39 (keratin 39)
- Krt24 (keratin 24)
- Dyrk2 (dual specificity tyrosine phosphorylation regulated kinase 2)
- Cdc42ep4 (CDC42 effector protein 4)
- Cdc42bpb (CDC42 binding protein kinase beta)
- Krt42 (keratin 42)
- Krt19 (keratin 19)
- Cimap1a (ciliary microtubule associated protein 1A)
- Kank3 (KN motif and ankyrin repeat domains 3)
- Krt13 (keratin 13)
- C3h15orf62 (similar to human chromosome 15 open reading frame 62)

Genes annotated directly: located in, ISO (22):
- Dyrk1a (dual specificity tyrosine phosphorylation regulated kinase 1A)
- Stom (stomatin)
- Ldb3 (LIM domain binding 3)
- Clu (clusterin)
- Snca (synuclein alpha)
- Dbn1 (drebrin 1)
- Krt16 (keratin 16)
- Septin14 (septin 14)
- Cmah (cytidine monophospho-N-acetylneuraminic acid hydroxylase)
- Snap25 (synaptosome associated protein 25)
- Pstpip2 (proline-serine-threonine phosphatase-interacting protein 2)
- Myo18a (myosin XVIIIa)
- Myl2 (myosin light chain 2)
- Des (desmin)
- Plekhn1 (pleckstrin homology domain containing N1)
- Spry2 (sprouty RTK signaling antagonist 2)
- Mtcl1 (microtubule crosslinking factor 1)
- Krt77 (keratin 77)
- Akap5 (A-kinase anchoring protein 5)
- Mvp (major vault protein)
- Nos1 (nitric oxide synthase 1)
- Syn1 (synapsin I)

Genes annotated directly: located in, IEA; ISO (38):
Acta2 Alox15b Cep295 Cfap276 Cnn1 Coro1c Dgkq Dynll1 Dynll2 Eppk1 Fgr Fscn1 Gfap Hip1r Htra2 Igf2bp2 Itgb1bp1 Llgl1 Maea Med28 Nefh Nf2 Nod2 P4hb Pdlim1
Pdlim4 Pink1 Pkp4 Ripk2 Shroom3 Slc30a9 Sntg1 Sorbs1 Tec Tnik Trip6 Tuba4a Vim

Genes annotated directly: located in, ISS; IEA; ISO (9):
Myo1e Uxt Shroom2 Zc3h12a Mpp2 Ripor2 Itpka Src Itpkb

Genes annotated directly: is active in, IBA | located in, IEA (14):
Add2 Ank3 Bfsp2 Cdc42ep1 Cdc42ep2 Fhod1 Fhod3 Lmod1 Lmod2 Lmod3 Tmod1 Tmod2 Tmod4 Vcl

Shown not to apply (1):
- Mfhas1 (multifunctional ROCO family signaling regulator 1): located in, ISO

GO term: cytoskeleton
A cellular structure that forms the internal framework of eukaryotic and prokaryotic cells. The cytoskeleton includes intermediate filaments, microfilaments, microtubules, the microtrabecular lattice, and other structures characterized by a polymeric filamentous nature and long-range order within the cell. The various elements of the cytoskeleton not only serve in the maintenance of cellular shape but also have roles in other cellular functions, including cellular movement, cell division, endocytosis, and movement of organelles.
Identifier: GO:0005856
Parent terms: is a intracellular membraneless organelle
Child terms with annotated genes: axoneme (230); septin ring (13); spectrin-associated cytoskeleton (7); actin cytoskeleton (696); microtubule cytoskeleton (1271); cortical cytoskeleton (124); septin cytoskeleton (19); septin filament array (1); septin collar (1); perinuclear theca (16); ciliary rootlet (15); intermediate filament cytoskeleton (165); tubulin complex (1); microtubule bundle (6); polymeric cytoskeletal fiber (638); presynaptic cytoskeleton (8); postsynaptic cytoskeleton (29); spindle matrix (1)
